Organism: Mus musculus
Source: Enrichr library MGI Mammalian Phenotype Level 4 2024
Set type: genes associated with a phenotype
Resource: http://www.informatics.jax.org/

Genes (12):
Apaf1, Casp3, Cecr2, Dnm2, Fuz, Gli3, Grhl2, Nubp2, Ptpn9, Scrib, Tet1, Tmem67

Gene set: Encephalomeningocele MP:0012260
